histone H4-K20 methylation
Homo sapiens, miEAA, miRPathDB GO Biological process mature

microRNAs (2):
- hsa-miR-21-5p
- hsa-miR-186-5p
